Gene set: deviation of the hallux
Species: Homo sapiens
Database: Harmonizome dataset HPO Gene-Disease Associations
Description: Displacement of the big toe from its normal position. (Human Phenotype Ontology, HP_0010051)
Link: http://compbio.charite.de/hpoweb/showterm?id=HP:0010051
Set type: phenotype
Association: gene-phenotype associations by mapping disease genes to disease phenotypes
Measurement: association by data aggregation

Genes (34):
ACVR1 AKT1 ATL3 B3GALT6 BAZ1B BMP2 BMPR1B CLIP2 COL1A1 COL5A1 COL5A2 DYRK1A ELN FGFR1 FGFR2 FGFR3 GDF5 GTF2I GTF2IRD1 HOXA13 HOXD13 IL11RA LIMK1 PTEN RBBP8
RFC2 SCARF2 SF3B4 SLC16A2 SLC29A3 TBL2 TCF12 TP63 TWIST1
